# transmitter-gated monoatomic ion channel activity

Organism: Sus scrofa
Source: Gene Ontology annotations
Aspect: molecular function
Evidence codes: IEA electronic annotation

Enables the transmembrane transfer of an ion by a channel that opens when a specific neurotransmitter has been bound by the channel complex or one of its constituent parts.

Genes annotated directly: enables, IEA (9):
- GABRE (gamma-aminobutyric acid type A receptor subunit epsilon)
- GRIA4 (glutamate ionotropic receptor AMPA type subunit 4)
- GLRA3 (glycine receptor alpha 3)
- GRIA1 (glutamate ionotropic receptor AMPA type subunit 1)
- GLRA2 (glycine receptor alpha 2)
- GLRA1 (glycine receptor alpha 1)
- GRIA2 (glutamate ionotropic receptor AMPA type subunit 2)
- LOC100525376 (glycine receptor subunit alpha-4)
- GRIA3 (glutamate ionotropic receptor AMPA type subunit 3)

Further genes annotated to more specific terms (47):
A0A287A3M1, CHRNA1, CHRNA10, CHRNA2, CHRNA3, CHRNA4, CHRNA5, CHRNA6, CHRNA7, CHRNA9, CHRNB1, CHRNB2, CHRNB3, CHRND, CHRNG, GABRA1, GABRA3, GABRA4, GABRA5, GABRA6, GABRB1, GABRB3, GABRG1, GABRG2, GABRG3,
GABRP, GABRQ, GABRR1, GABRR2, GABRR3, GRID1, GRID2, GRIK2, GRIK3, GRIK5, GRIN1, GRIN2A, GRIN2B, GRIN2C, GRIN2D, GRIN3A, GRIN3B, HTR3A, HTR3B, HTR3C, LOC100156142, LOC100512810

Identifier: GO:0022824
Parent terms: is a extracellular ligand-gated monoatomic ion channel activity; is a transmitter-gated channel activity
Child terms with annotated genes: glutamate-gated receptor activity (16); serotonin-gated monoatomic cation channel activity (5); GABA-gated chloride ion channel activity (12); glycine-gated chloride ion channel activity (2); transmitter-gated monoatomic ion channel activity involved in regulation of postsynaptic membrane potential (41)
